Kinase: PIK3C2G (phosphatidylinositol-4-phosphate 3-kinase catalytic subunit type 2 gamma)
Species: Homo sapiens
Database: KEA3, prePPI library
Content: binding partners predicted by PrePPI

Interacting proteins (122):
ACAA1, ACACB, ACADM, ACOX2, ACSL1, ADIPOQ, ADNP, ADRB2, ANGPTL3, APOA1, APOA2, APOA4, APOB, ARRB2, ATM, AURKA, B3GALT1, BRCA1, CA8, CCKBR, CD81, CD8A, CHRM1, CHRM2, CHRM5,
CRKL, DRD2, ECHS1, EDN3, EGFR, ERBB2, ESR1, ETFDH, GAB2, GALR2, GPLD1, GPR139, GRB2, GRM5, GSN, HADHA, HTR2B, IGF1R, IP6K1, IP6K2, IRS1, LPAR3, MAP1LC3B, MSN, MTOR,
NDC80, NMBR, NMUR1, NMUR2, OTUB1, PCNA, PDGFB, PI4KA, PI4KAP1, PI4KAP2, PI4KB, PIGQ, PIK3C2A, PIK3C2B, PIK3C2G, PIK3C3, PIK3CA, PIK3CB, PIK3CD, PIK3CG, PIK3R1, PITPNM3, PLA2G4B, PLA2G4E, PLCB1,
PLCD1, PLCG1, PLCG2, PLCH1, PLPPR4, PLS3, PPARA, PPARG, PPARGC1A, PPP2R1A, PRKAA1, PRKAA2, PRKAB1, PRKAG1, PRKAG2, PRKAG3, PTEN, PTPN11, RAD23B, RB1, RBL1, RXFP3, SFN, SIRT1, SMG1,
SOAT2, SPAG5, SPTBN1, SQSTM1, SRC, STAT1, STAT3, SUMO1, SUMO2, SYK, SYNJ2, SYT15, TGM2, UBC, UBD, USP2, VCP, YWHAB, YWHAE, YWHAH, YWHAQ, YWHAZ
